Disease: posterior polymorphous corneal dystrophy 3
Species: Xenopus laevis
Database: Alliance of Genome Resources disease annotations
Description: A posterior polymorphous corneal dystrophy that has material basis in heterozygous mutation in the ZEB1 gene on chromosome 10p11.22.
Identifier: DOID:0110857
Synonyms: PPCD3
Parent terms: is a monogenic disease; is a posterior polymorphous corneal dystrophy
Evidence codes: IEA electronic annotation

Associated genes (2):
- zeb1.L (zinc finger E-box binding homeobox 1 L homeolog): implicated via orthology, IEA based on ZEB1 (Hsa)
- zeb1.S (zinc finger E-box binding homeobox 1 S homeolog): implicated via orthology, IEA based on ZEB1 (Hsa)
